SHOX2 (SHOX homeobox 2)
Homo sapiens, ChEA3, GTEx co-expression library

Content: the 300 genes whose expression follows the factor's most closely across GTEx samples

Co-expressed genes (300):
HOXC6, HOXC4, TBX18, PRRX1, EPS8, HOXC5, PTGFR, HOXC-AS2, LAMC1-AS1, PARD3B, VGLL3, EBF1, MXRA8, DSE, HOTAIR, PCDH18, PDGFRB, AXL, LAMC1, FBXL3, SNX7, MAP7D3, VIT, KCTD9, MEOX2,
HOXC11, CRIM1, HOXC8, LINC02202, UGGT2, ROCK1, KIRREL1, AMOTL2, BICC1, FSTL1, CTHRC1, LATS2, FAM87B, VIM, EEA1, RASAL2, TIMP2, MAML2, STAG1, HOXC-AS3, ANGPT1, LRP1, RECK, TRAM2, EVC2,
GPX8, ACVR1, LINC01265, MMP14, CCN5, CHSY3, OLFML2B, FBN1, RBMS3, CD276, SWAP70, VASN, LETR1, PRKD1, SYNE3, LOX, RBM43, TEX41, PRR16, GPC6, PODNL1, DTWD1, CFAP97, FKBP9, LHFPL6,
CHML, SESTD1, ITGBL1, DNAJC13, GOPC, CLMAT3, EBF2, SBF2, KLHL20, PEAR1, HOXC-AS1, ABI3BP, HOXC9, CDC73, ROR1, CAVIN1, MYO1E, RASAL2-AS1, TWIST1, CYTH3, LINC01426, ANKRD50, HTR1B, CYBRD1, TMTC1,
PIK3CA, STS, CSNK1G3, CEP57L1, ADIRF, UTRN, PDGFRL, LINC03124, FAT4, PCOLCE, HOXA10-AS, RECQL, HLX-AS1, IFT52, UBA2, SVEP1, LINC01352, DOCK7, SMCO3, FAP, SLIT3, NR2F2-AS1, HSPG2, FGF7, WTIP,
CALHM5, CNTLN, GNB4, ADAMTS2, GAS6-DT, FBLN2, WASHC4, NBEAL1, SMIM10, SSR4P1, TWIST2, DSEL, SPIN2A, FZD2, RSRC1, HYCC1, LINC01960, GALNT15, EHD2, FOXD2-AS1, COPZ2, MYOF, EXT2, PLSCR4, COL5A2,
ATP11C, FKBP7, EVC, CD99, SEPTIN11, FIBIN, VIRMA, NAALADL2, CD109, PCDHGB4, POGLUT2, FER, TPM4, TMEM119, MSC-AS1, RHBDF1, CRTAP, CLIC4, FOXL1, APBB2, FZD1, EBF3, FHL5, MFAP2, TCF12,
LINC01139, LINC00840, SOCS5, LINC02242, ZNF322, GPR176, PXDN, ABCA6, WARS2, ACKR4, ANXA5, HDX, NT5E, AIDA, COL8A1, LINC01117, NOTCH3, CALU, SH3D19, ADCY3, PLCE1-AS1, PCDHGB3, LGALS1, LINC01376, ADAMTS5,
ABL2, ZNF624, NOTCH2, ADM, XPC, MKLN1, HTR7P1, YY2, CHST14, SMARCE1, USP53, CALHM2, TWSG1, SYDE1, PRKAA1, COL6A3, POLK, SAV1, RCN1, LINC02516, LINC00517, ADAMTS12, SORBS3, ZNF699, SCAF8,
FST, LAMA4, RAP1B, LINC00607, DYNC2H1, C12orf75, PABPC5, SCARF2, ZFHX3, PALM2AKAP2, AHNAK, SNX9, ARNT, CTSK, FN1, LIMA1, JRKL, COL1A2, SNX18, ESD, PCDHGA11, PEAK1, LINC00619, CAV1, NR2F2,
IL17B, ZNHIT6, SETMAR, AHR, ARL13B, CAVIN3, ZZZ3, HOXC10, ECM2, CYP7B1, DIAPH2, RAI14, ARSK, MFAP5, TCP11L1, FOXC2, PRIMPOL, SLC66A3, IGFBP6, PTPRG, ERCC6L2, PIGK, RSU1, TMX3, NID1,
ISLR, PCDHGA4, ATF7, SIM1, ITPRIPL2, SBSPON, BBS7, TBC1D2B, SP3, PAPPA, UACA, EVA1B, DIRC1, COL12A1, LINC00968, SLC25A32, FOXD1, ITGB1, PTCHD4, ZNF501, FKBP10, CYP2U1, ADGRA2, AGAP2-AS1, CDC14B
